Peptide Ligand-Binding Receptors R-HSA-375276
Homo sapiens, Enrichr library Reactome 2022

Set type: genes taking part in a curated pathway
Resource: https://reactome.org/download-data

Genes (196):
ACKR1, ACKR2, ACKR3, ACKR4, AGTR1, AGTR2, AGXT, ANXA1, APLN, APLNR, APP, AVPR1A, AVPR1B, AVPR2, BDKRB1, BDKRB2, BRS3, C3, C3AR1, C5, C5AR1, C5AR2, CCKAR, CCKBR, CCL1,
CCL11, CCL13, CCL16, CCL17, CCL19, CCL2, CCL20, CCL21, CCL22, CCL23, CCL25, CCL27, CCL28, CCL3, CCL3L1, CCL4, CCL5, CCL7, CCR1, CCR2, CCR3, CCR5, CCR6, CCR7, CCR8,
CCR9, CCRL2, CD200R1, CNOT6, CORT, CX3CL1, CX3CR1, CXCL1, CXCL10, CXCL11, CXCL12, CXCL13, CXCL16, CXCL2, CXCL3, CXCL5, CXCL6, CXCL8, CXCL9, CXCR1, CXCR2, CXCR3, CXCR4, CXCR5, CXCR6,
ECE1, EDN1, EDN2, EDN3, EDNRA, EDNRB, EEF1AKMT4-ECE2, F2R, F2RL1, F2RL2, F2RL3, FPR1, FPR2, FPR3, GAL, GALR1, GALR2, GALR3, GHRL, GHSR, GPER1, GPNMB, GPR37, GPR37L1, GRPR,
HCRT, HCRTR1, HEBP1, INSL3, INSL5, KEL, KISS1, KISS1R, KNG1, MC1R, MC2R, MC3R, MC4R, MC5R, MCHR1, MCHR2, MLNR, MRLN, NLN, NLRP3, NMBR, NMS, NMU, NMUR1, NMUR2,
NPB, NPBWR1, NPBWR2, NPFF, NPFFR1, NPFFR2, NPS, NPSR1, NPW, NPY, NPY1R, NPY2R, NPY4R2, NPY5R, NTS, NTSR1, NTSR2, OPRD1, OPRK1, OPRL1, OPRM1, OXT, OXTR, PDYN, PENK,
PF4, PMCH, PNOC, POMC, PPBP, PPY, PRLH, PRLHR, PROK1, PROK2, PROKR1, PROKR2, PYY, QRFP, QRFPR, RIPK2, RLN2, RLN3, RXFP1, RXFP2, RXFP3, RXFP4, SAA2, SFTPA2, SST,
SSTR1, SSTR2, SSTR3, SSTR4, SSTR5, TAC1, TAC3, TACR1, TACR2, TACR3, TRH, TRHR, TTF2, UCMA, UTS2, UTS2B, UTS2R, XCL1, XCL2, XCR1, XK
